Organism: Homo sapiens
Source: ChEA3 tissue library, innate immunity
Content: genes co-expressed with the factor in samples of this tissue

Co-expressed genes (300):
TUSC3, EN2, YES1, HNRNPA3P6, CDC42BPA, FAM184A, MAL2, SH3BGRL2, NAP1L4, UCHL1, PDE1A, PCDH7, DAB1, SLC25A4, PLXNB1, NAP1L2, FRRS1L, ARMCX3, TCEAL7, JAM3, TSPYL4, ATAD1, CADM2, SMARCA1, FAM171B,
CCDC181, WNK3, PLS3, MAGI2, CPE, FAT1, PARD3, LZTS1, YWHAE, IRS1, FRAS1, RALYL, PCDHA11, MMP16, TCEAL5, TJP1, PCDHB14, SNAP25, MLF1, PREPL, SGCE, ETV1, GPRASP2, ODAD4, LAPTM4B,
AXIN2, GNG4, CNTNAP2, NCAM2, PCDH8, MLLT11, DNALI1, TMEFF2, RUFY3, PCDH17, NLGN4Y, VAT1L, ZSWIM5, CDR1, TAC1, KIFAP3, CDH10, DOK5, FSTL5, NCBP2, PEG3, ZNRF3, IL17D, ZNF512, MID1,
APBB1, PCDH10, NLGN4X, RNF182, NRCAM, ID4, BEX3, PHF21B, BEX2, GABRB3, HSPA12A, CFDP1, LSM14A, NAP1L3, NGRN, AC011043.1, NALF1, CRIP2, TSPAN6, ELAVL3, TMEM200C, MAP9, TP53BP1, C14orf132, ZNF711,
ARHGAP39, SNAP91, MRFAP1L1, SYNM, EPB41L4B, FYN, TTLL7, UBFD1, SAFB, BMP7, GPRC5B, DRAXIN, FGF1, AMOTL1, RABGAP1, PNMA8A, FAXC, PPP1CB, SCN8A, CCDC102B, SGCB, ANK2, DZIP1, KIF5C, YAP1,
RSF1, PROM1, SLC35F1, SLC12A2, MAGEF1, CNTN1, NCKAP1, MAPK10, SMC3, SLC8A3, HNRNPDL, MARK1, CXADR, FMN2, ZEB1, MYH10, TNKS, DPP10, PAFAH1B1, PCDHA6, SV2A, CLIP3, ABI2, CDH2, INA,
SPTBN1, MAP2, IL17RD, PCDHB10, BCL11B, PCDHB2, PREX2, BEX1, TSPAN5, FAM171A1, GPRASP3, CERS1, HMGN1, SYT11, DBN1, DDAH1, MATR3, SEMA6A, GRIA4, PDE1C, DYNC1LI2, GPRASP1, CAP2, FSD1, ELAVL2,
KCNT2, CASK, SORBS2, NPTX2, LRCH2, AP3B2, PAM, DTNA, LNX1, ZNF423, GRIA3, GBX2, RCN2, TCAF1, TRPC1, SYT1, TMSB15A, PTPRD, ZNF532, MTERF4, RP11-382A20.3, CLCN3, HNRNPA2B1, BCHE, MAP1B,
TUBB3, SCN2A, CACNG8, CHN1, CBY1, CASD1, NOL4, PDZRN3, PGM2L1, SCG2, SCG3, KIF5A, PIK3R3, CADPS, CDH4, RP3-403A15.5, SCRN1, CACNG4, LRP6, CRMP1, DCLK1, TDRP, FZD3, ZMYND11, IGDCC4,
CDH20, AQP4, UNC5D, ZNF536, KIAA1549, DNER, CPLX2, TARDBP, PPFIA3, TRIM9, SRCIN1, MAGI1, ZNF286A, CACHD1, SULT4A1, PAX3, CD24, FAT3, CPNE4, FREM2, ENAH, RBFOX2, HSPA4L, KIF3A, FAT4,
ST6GALNAC3, ATRX, MAGED4B, KIAA0408, EDIL3, PNMA2, MORN4, EXTL3, UNC13A, MAPK8IP1, SPATA6, NDFIP1, GPM6B, NOVA1, DENND2A, KLHL7, WSCD1, FRMD5, ADCY5, AFAP1, MYEF2, ADAM23, PIEZO2, COL27A1, OGA,
ADGRL3, NDN, SCN3A, PAK3, DCLK2, LRRC49, PGAP1, CEBPG, ARL10, MBOAT2, SCHIP1, OLFM1, NOVA2, NES, SORBS1, PPP2R2B, FBXO11, CCDC184, PLEKHG1, ENOX1, LCA5, WASF1, PSIP1, CNTN4, KLC1

Transcription factor: ZMAT4 (zinc finger matrin-type 4)
